positive regulation of lymphocyte proliferation
Homo sapiens, Harmonizome dataset GO Biological Process Annotations 2015

Any process that activates or increases the rate or extent of lymphocyte proliferation. (Gene Ontology, GO_0050671)

Link: http://amigo.geneontology.org/amigo/term/GO:0050671
Set type: biological process

Genes (111):
ADA ADK AIF1 BCL2 BCL6 BLM BST1 CARD11 CARMIL2 CCL19 CCL5 CCR2 CD1D CD24 CD274 CD276 CD28 CD38 CD3E CD40 CD46 CD55 CD59 CD74 CD80
CD81 CD86 CDKN1A CHRNB2 CLCF1 CORO1A DHPS DNAJA3 EBI3 EFNB1 FADD FGF10 FOXP3 GPAM GPR183 HES1 HHLA2 HLA-DMB HLA-DPA1 HLA-DPB1 HLA-E IFNG IGF1 IGF2 IGFBP2
IL12A IL12B IL12RB1 IL13 IL13RA1 IL15 IL18 IL1B IL2 IL21 IL23A IL23R IL2RA IL4 IL5 IL6 IL6ST IL7 IRS2 ITGAL JAK3 MEF2C MIF NCK1 NCK2
NCKAP1L NFATC2 PDCD1LG2 PELI1 PNP PRKCQ PTPRC PYCARD RIPK2 SASH3 SHH SPTA1 STAT5A STAT5B SYK TAC1 TACR1 TICAM1 TIRAP TLR4 TMIGD2 TNFRSF13C TNFRSF4 TNFSF13B TNFSF4
TNFSF9 TRAF6 VAV3 VCAM1 VTCN1 WNT3A XCL1 ZAP70 ZNF335 ZP3 ZP4
